BISMUTH
Homo sapiens, DSigDB

Evidence: text mining of abstracts

Genes named with it (2):
- CYLD (CYLD lysine 63 deubiquitinase): PMID 22628021, 23680910, 23763129, 24050663, 22849183, 21046022
- ATP4A (ATPase H+/K+ transporting subunit alpha): PMID 22404517, 20448223, 23537368, 24732193, 24687512, 24010093
